regulation of release of sequestered calcium ion into cytosol by sarcoplasmic reticulum (GO:0010880)
Homo sapiens, miEAA, GO Annotations indirect mature

microRNAs (377):
hsa-let-7a-2-3p, hsa-let-7a-3p, hsa-let-7a-5p, hsa-let-7b-3p, hsa-let-7b-5p, hsa-let-7c-3p, hsa-let-7f-1-3p, hsa-let-7f-2-3p, hsa-let-7f-5p, hsa-let-7g-3p, hsa-miR-1-3p, hsa-miR-103a-3p, hsa-miR-106a-3p, hsa-miR-1185-1-3p, hsa-miR-1185-2-3p, hsa-miR-1193, hsa-miR-1207-5p, hsa-miR-1208, hsa-miR-122-5p, hsa-miR-1227-3p, hsa-miR-122b-3p, hsa-miR-1237-5p, hsa-miR-1245b-5p, hsa-miR-1246, hsa-miR-1250-3p,
hsa-miR-1253, hsa-miR-1257, hsa-miR-1261, hsa-miR-1266-5p, hsa-miR-1275, hsa-miR-1276, hsa-miR-1279, hsa-miR-128-3p, hsa-miR-129-5p, hsa-miR-1290, hsa-miR-1303, hsa-miR-1304-5p, hsa-miR-1305, hsa-miR-130a-3p, hsa-miR-130b-3p, hsa-miR-1324, hsa-miR-139-5p, hsa-miR-142-3p, hsa-miR-142-5p, hsa-miR-143-3p, hsa-miR-1468-3p, hsa-miR-147a, hsa-miR-148b-3p, hsa-miR-155-5p, hsa-miR-15a-5p,
hsa-miR-15b-5p, hsa-miR-16-5p, hsa-miR-181a-5p, hsa-miR-1827, hsa-miR-185-5p, hsa-miR-186-3p, hsa-miR-18a-5p, hsa-miR-18b-5p, hsa-miR-1909-3p, hsa-miR-1911-5p, hsa-miR-1914-3p, hsa-miR-1915-5p, hsa-miR-193b-5p, hsa-miR-195-5p, hsa-miR-196a-5p, hsa-miR-196b-5p, hsa-miR-197-3p, hsa-miR-1972, hsa-miR-199a-5p, hsa-miR-19a-3p, hsa-miR-19a-5p, hsa-miR-19b-1-5p, hsa-miR-19b-2-5p, hsa-miR-19b-3p, hsa-miR-2052,
hsa-miR-206, hsa-miR-21-3p, hsa-miR-21-5p, hsa-miR-211-3p, hsa-miR-2113, hsa-miR-223-5p, hsa-miR-24-3p, hsa-miR-26b-5p, hsa-miR-27b-3p, hsa-miR-297, hsa-miR-29a-3p, hsa-miR-29b-3p, hsa-miR-29c-3p, hsa-miR-301a-3p, hsa-miR-301b-3p, hsa-miR-302c-5p, hsa-miR-302f, hsa-miR-30a-3p, hsa-miR-30c-5p, hsa-miR-30d-3p, hsa-miR-30e-3p, hsa-miR-31-3p, hsa-miR-31-5p, hsa-miR-3120-3p, hsa-miR-3123,
hsa-miR-3136-5p, hsa-miR-3142, hsa-miR-3148, hsa-miR-3163, hsa-miR-3167, hsa-miR-3171, hsa-miR-3184-5p, hsa-miR-3185, hsa-miR-3187-3p, hsa-miR-320a-3p, hsa-miR-335-3p, hsa-miR-335-5p, hsa-miR-340-5p, hsa-miR-34a-5p, hsa-miR-3606-3p, hsa-miR-3611, hsa-miR-3613-3p, hsa-miR-3616-3p, hsa-miR-3617-5p, hsa-miR-3622b-5p, hsa-miR-3646, hsa-miR-3659, hsa-miR-3665, hsa-miR-3666, hsa-miR-3680-3p,
hsa-miR-369-3p, hsa-miR-374c-5p, hsa-miR-375-3p, hsa-miR-382-3p, hsa-miR-382-5p, hsa-miR-3925-5p, hsa-miR-3929, hsa-miR-3973, hsa-miR-3974, hsa-miR-3978, hsa-miR-411-5p, hsa-miR-423-5p, hsa-miR-424-3p, hsa-miR-424-5p, hsa-miR-4253, hsa-miR-4260, hsa-miR-4266, hsa-miR-4270, hsa-miR-4280, hsa-miR-4282, hsa-miR-4291, hsa-miR-4295, hsa-miR-4304, hsa-miR-4306, hsa-miR-4310,
hsa-miR-4311, hsa-miR-432-3p, hsa-miR-4325, hsa-miR-4422, hsa-miR-4428, hsa-miR-4435, hsa-miR-4439, hsa-miR-4441, hsa-miR-4446-5p, hsa-miR-4453, hsa-miR-4455, hsa-miR-4457, hsa-miR-4478, hsa-miR-4488, hsa-miR-4502, hsa-miR-450a-2-3p, hsa-miR-450b-5p, hsa-miR-4513, hsa-miR-4514, hsa-miR-4518, hsa-miR-4530, hsa-miR-4538, hsa-miR-454-3p, hsa-miR-4639-3p, hsa-miR-4639-5p,
hsa-miR-4644, hsa-miR-4649-5p, hsa-miR-4650-5p, hsa-miR-4659a-3p, hsa-miR-4659b-3p, hsa-miR-4662a-3p, hsa-miR-4665-5p, hsa-miR-4668-5p, hsa-miR-4671-3p, hsa-miR-4678, hsa-miR-4682, hsa-miR-4687-3p, hsa-miR-4688, hsa-miR-4692, hsa-miR-4693-3p, hsa-miR-4695-3p, hsa-miR-4696, hsa-miR-4697-5p, hsa-miR-4699-3p, hsa-miR-4701-5p, hsa-miR-4709-3p, hsa-miR-4711-5p, hsa-miR-4716-5p, hsa-miR-4729, hsa-miR-4733-3p,
hsa-miR-4735-3p, hsa-miR-4736, hsa-miR-4742-3p, hsa-miR-4755-3p, hsa-miR-4760-3p, hsa-miR-4761-5p, hsa-miR-4763-3p, hsa-miR-4770, hsa-miR-4773, hsa-miR-4777-5p, hsa-miR-4781-3p, hsa-miR-4783-5p, hsa-miR-4789-5p, hsa-miR-4802-3p, hsa-miR-483-5p, hsa-miR-484, hsa-miR-486-3p, hsa-miR-490-5p, hsa-miR-491-3p, hsa-miR-493-3p, hsa-miR-493-5p, hsa-miR-495-5p, hsa-miR-497-5p, hsa-miR-498-5p, hsa-miR-501-3p,
hsa-miR-5010-3p, hsa-miR-502-3p, hsa-miR-502-5p, hsa-miR-507, hsa-miR-510-5p, hsa-miR-511-3p, hsa-miR-513a-3p, hsa-miR-513c-3p, hsa-miR-5187-5p, hsa-miR-518d-5p, hsa-miR-518e-5p, hsa-miR-518f-5p, hsa-miR-5192, hsa-miR-5194, hsa-miR-5197-3p, hsa-miR-519a-5p, hsa-miR-519b-5p, hsa-miR-519c-5p, hsa-miR-520c-5p, hsa-miR-520g-3p, hsa-miR-520g-5p, hsa-miR-520h, hsa-miR-522-5p, hsa-miR-523-5p, hsa-miR-526a-5p,
hsa-miR-539-5p, hsa-miR-541-3p, hsa-miR-548a-3p, hsa-miR-548ac, hsa-miR-548ag, hsa-miR-548ai, hsa-miR-548aj-5p, hsa-miR-548an, hsa-miR-548ar-3p, hsa-miR-548aw, hsa-miR-548az-3p, hsa-miR-548ba, hsa-miR-548bb-3p, hsa-miR-548c-3p, hsa-miR-548d-3p, hsa-miR-548e-3p, hsa-miR-548f-3p, hsa-miR-548f-5p, hsa-miR-548g-5p, hsa-miR-548h-3p, hsa-miR-548s, hsa-miR-548x-5p, hsa-miR-548z, hsa-miR-550b-2-5p, hsa-miR-557,
hsa-miR-5572, hsa-miR-5580-3p, hsa-miR-5582-3p, hsa-miR-5589-3p, hsa-miR-5590-3p, hsa-miR-5590-5p, hsa-miR-561-3p, hsa-miR-561-5p, hsa-miR-564, hsa-miR-567, hsa-miR-5682, hsa-miR-5696, hsa-miR-570-3p, hsa-miR-570-5p, hsa-miR-5700, hsa-miR-574-5p, hsa-miR-579-3p, hsa-miR-583, hsa-miR-585-5p, hsa-miR-586, hsa-miR-588, hsa-miR-589-3p, hsa-miR-595, hsa-miR-598-3p, hsa-miR-6077,
hsa-miR-6079, hsa-miR-6080, hsa-miR-6088, hsa-miR-6124, hsa-miR-613, hsa-miR-619-3p, hsa-miR-625-5p, hsa-miR-634, hsa-miR-641, hsa-miR-642a-3p, hsa-miR-642b-3p, hsa-miR-648, hsa-miR-6499-3p, hsa-miR-6503-3p, hsa-miR-6505-5p, hsa-miR-653-5p, hsa-miR-654-5p, hsa-miR-655-3p, hsa-miR-664a-3p, hsa-miR-664b-3p, hsa-miR-6721-5p, hsa-miR-6722-3p, hsa-miR-6728-5p, hsa-miR-6729-5p, hsa-miR-6734-5p,
hsa-miR-6738-5p, hsa-miR-6743-5p, hsa-miR-6751-5p, hsa-miR-6752-5p, hsa-miR-6754-5p, hsa-miR-6760-3p, hsa-miR-6765-5p, hsa-miR-6783-5p, hsa-miR-6792-5p, hsa-miR-6795-5p, hsa-miR-6803-5p, hsa-miR-6808-5p, hsa-miR-6818-5p, hsa-miR-6832-5p, hsa-miR-6835-3p, hsa-miR-6835-5p, hsa-miR-6838-5p, hsa-miR-6841-3p, hsa-miR-6842-5p, hsa-miR-6845-3p, hsa-miR-6846-5p, hsa-miR-6848-5p, hsa-miR-6855-3p, hsa-miR-6857-3p, hsa-miR-6862-5p,
hsa-miR-6867-5p, hsa-miR-6871-3p, hsa-miR-6873-5p, hsa-miR-6882-5p, hsa-miR-6887-5p, hsa-miR-6888-5p, hsa-miR-6893-5p, hsa-miR-7-5p, hsa-miR-7109-5p, hsa-miR-7110-5p, hsa-miR-7112-3p, hsa-miR-7157-5p, hsa-miR-7158-3p, hsa-miR-7703, hsa-miR-7851-3p, hsa-miR-7856-5p, hsa-miR-7974, hsa-miR-8055, hsa-miR-8068, hsa-miR-876-5p, hsa-miR-890, hsa-miR-891b, hsa-miR-9-3p, hsa-miR-940, hsa-miR-943,
hsa-miR-9500, hsa-miR-98-3p
